Organism: Nakaseomyces glabratus CBS 138
Source: Gene Ontology annotations
Aspect: biological process
Evidence codes: IEA electronic annotation

Genes annotated directly (3):
- KAR3 (Kar3p): acts upstream of or within, IEA
- CAGL0M07898g: acts upstream of or within, IEA
- CAGL0I07029g: acts upstream of or within, IEA

Further genes annotated to more specific terms (1):
- CAGL0J08888g

GO term: mitotic spindle elongation
The cell cycle process in which the distance is lengthened between poles of the mitotic spindle. Mitotic spindle elongation begins during mitotic prophase and ends during mitotic anaphase B.
Identifier: GO:0000022
Synonyms: spindle elongation during mitosis
Parent terms: is a spindle elongation; is a mitotic cell cycle process; part of mitotic sister chromatid segregation; part of mitotic spindle organization
Child terms with annotated genes: mitotic spindle midzone assembly (2); mitotic spindle formation (spindle phase one) (1)
